# KOS-1584

Organism: Homo sapiens
Source: Probes & Drugs

Targets (15):
- TUBB2B (tubulin beta 2B class IIb): stabiliser; drug target
- TUBA1C (tubulin alpha 1c): stabiliser; drug target
- TUBB4A (tubulin beta 4A class IVa): stabiliser; drug target
- TUBA3E (tubulin alpha 3e): stabiliser; drug target
- TUBB2A (tubulin beta 2A class IIa): stabiliser; drug target
- TUBB3 (tubulin beta 3 class III): stabiliser; drug target
- TUBB (tubulin beta class I): stabiliser; drug target
- TUBA3C (tubulin alpha 3c): stabiliser; drug target
- TUBA4A (tubulin alpha 4a): stabiliser; drug target
- TUBB6 (tubulin beta 6 class V): stabiliser; drug target
- TUBB1 (tubulin beta 1 class VI): stabiliser; drug target
- TUBB4B (tubulin beta 4B class IVb): stabiliser; drug target
- TUBA1B (tubulin alpha 1b): stabiliser; drug target
- TUBA1A (tubulin alpha 1a): stabiliser; drug target
- TUBB8 (tubulin beta 8 class VIII): stabiliser; drug target
